Organism: Homo sapiens
Source: miEAA, GO Annotations indirect mature

microRNAs (54):
- hsa-miR-1277-5p
- hsa-let-7a-2-3p
- hsa-miR-5695
- hsa-miR-6840-3p
- hsa-miR-6797-3p
- hsa-miR-1270
- hsa-miR-217-5p
- hsa-miR-4418
- hsa-miR-6807-3p
- hsa-miR-4516
- hsa-miR-4685-3p
- hsa-miR-5011-5p
- hsa-miR-5692c
- hsa-miR-3942-3p
- hsa-miR-620
- hsa-miR-615-3p
- hsa-miR-142-5p
- hsa-miR-4531
- hsa-miR-5583-3p
- hsa-miR-4517
- hsa-miR-211-5p
- hsa-miR-4434
- hsa-miR-6083
- hsa-miR-369-3p
- hsa-miR-374a-5p
- hsa-miR-557
- hsa-miR-15b-3p
- hsa-let-7g-3p
- hsa-miR-509-3-5p
- hsa-miR-507
- hsa-miR-509-5p
- hsa-miR-29c-3p
- hsa-miR-6076
- hsa-miR-3145-5p
- hsa-miR-6832-3p
- hsa-miR-8064
- hsa-miR-190a-3p
- hsa-miR-4726-3p
- hsa-miR-4791
- hsa-miR-335-5p
- hsa-miR-5703
- hsa-miR-374b-5p
- hsa-miR-3201
- hsa-miR-656-3p
- hsa-miR-8485
- hsa-miR-204-5p
- hsa-miR-5692b
- hsa-miR-1915-3p
- hsa-miR-6749-3p
- hsa-miR-4287
- hsa-miR-6764-5p
- hsa-miR-410-3p
- hsa-miR-2355-5p
- hsa-miR-1324

microRNA set: primary adaptive immune response involving T cells and B cells (GO:0090721)
